# axial skeleton thoracic region

Organism: Mus musculus
Source: Alliance of Genome Resources curated wild-type expression
Aspect: anatomical structure
Further genes annotated only to more specific terms: 890

Genes expressed here (37):
- Ube2e1 (ubiquitin-conjugating enzyme E2E 1): (TS22, RNA in situ) PMID:22783725
- Lgr5 (leucine rich repeat containing G protein coupled receptor 5): (TS20, RNA in situ) PMID:18191120
- Kdelr2 (KDEL (Lys-Asp-Glu-Leu) endoplasmic reticulum protein retention receptor 2): (TS23, RNA in situ) PMID:21267068
- Vill (villin-like): (TS23, RNA in situ) PMID:21267068
- Fbln5 (fibulin 5): (TS23, RNA in situ) PMID:21267068
- Fzd9 (frizzled class receptor 9): (TS23, RNA in situ) PMID:21267068
- Tcf7l2 (transcription factor 7 like 2, T cell specific, HMG box): (TS25, RNA in situ) PMID:21673050
- Cyp3a11 (cytochrome P450, family 3, subfamily a, polypeptide 11): (TS23, RNA in situ) PMID:21267068
- Itga10 (integrin, alpha 10): (TS23, RNA in situ) PMID:21267068
- Scube2 (signal peptide, CUB domain, EGF-like 2): (TS22, RNA in situ) PMID:21822616
- Adam8 (a disintegrin and metallopeptidase domain 8): (TS22, RNA in situ) PMID:15580619
- Gpx7 (glutathione peroxidase 7): (TS23, RNA in situ) PMID:21267068
- Irx2 (Iroquois homeobox 2): (TS23, RNA in situ) PMID:21267068
- Slc26a2 (solute carrier family 26 (sulfate transporter), member 2): (TS23, RNA in situ) PMID:21267068
- Fibin (fin bud initiation factor homolog (zebrafish)): (TS23, RNA in situ) PMID:21267068
- Rflna (refilin A): (TS23, RNA in situ) PMID:21267068
- Fjx1 (four jointed box 1): (TS20, RNA in situ) PMID:16145673
- Cldn1 (claudin 1): (TS23, RNA in situ) PMID:21267068
- Sgms2 (sphingomyelin synthase 2): (TS23, RNA in situ) PMID:21267068
- Slc40a1 (solute carrier family 40 (iron-regulated transporter), member 1): (TS23, RNA in situ) PMID:21267068
- Egfr (epidermal growth factor receptor): (TS23, RNA in situ) PMID:21267068
- Fgf7 (fibroblast growth factor 7): (TS22, RNA in situ) PMID:7655084
- Epyc (epiphycan): (TS23, RNA in situ) PMID:21267068
- Col9a2 (collagen, type IX, alpha 2): (TS23, RNA in situ) PMID:21267068
- Mtln (mitoregulin): (TS23, RNA in situ) PMID:21267068
- Sim2 (single-minded family bHLH transcription factor 2): (TS17, RNA in situ) PMID:8661115
- R3hcc1l (R3H domain and coiled-coil containing 1 like): (TS23, RNA in situ) PMID:21267068
- Metrnl (meteorin, glial cell differentiation regulator-like): (TS23, RNA in situ) PMID:21267068
- Pbx3 (pre B cell leukemia homeobox 3): (TS22, RNA in situ) PMID:16434237
- Loxl3 (lysyl oxidase-like 3): (TS23, RNA in situ) PMID:21267068
- Dach1 (dachshund family transcription factor 1): (TS17, RNA in situ) PMID:9651501
- Smagp (small cell adhesion glycoprotein): (TS23, RNA in situ) PMID:21267068
- Bmp4 (bone morphogenetic protein 4): (TS20, immunohistochemistry) PMID:20807528; (TS20, RNA in situ) PMID:20807528
- Chrd (chordin): (TS20, RNA in situ) PMID:20807528
- Plod1 (procollagen-lysine, 2-oxoglutarate 5-dioxygenase 1): (TS23, RNA in situ) PMID:21267068
- Gdf5 (growth differentiation factor 5): (TS22, RNA in situ) PMID:21278629
- Fbln7 (fibulin 7): (TS23, RNA in situ) PMID:21267068

Identifier: EMAPA:17396
Parent terms: part of axial skeleton; part of thoracic segment skeleton
Child terms with annotated genes: rib pre-cartilage condensation (119); rib cartilage condensation (187); thoracic vertebral cartilage condensation (41); rib (733); thoracic vertebra (13); thoracic intervertebral disc (28); costal cartilage (19)
